# extrahepatic cholestasis

Organism: Homo sapiens
Source: Alliance of Genome Resources disease annotations
Evidence codes: IEA electronic annotation; IMP mutant phenotype

A cholestasis resulting from causes located in bile ducts outside the liver.

Associated genes (20):
- ABCA1 (ATP binding cassette subfamily A member 1): marker via orthology, IEA based on Abca1 (Rno)
- ABCC4 (ATP binding cassette subfamily C member 4 (PEL blood group)): marker via orthology, IEA based on Abcc4 (Rno)
- CRH (corticotropin releasing hormone): marker via orthology, IEA based on Crh (Rno)
- CYP27A1 (cytochrome P450 family 27 subfamily A member 1): marker via orthology, IEA based on Cyp27a1 (Rno)
- CYP7A1 (cytochrome P450 family 7 subfamily A member 1): marker via orthology, IEA based on Cyp7a1 (Rno)
- CYP8B1 (cytochrome P450 family 8 subfamily B member 1): marker via orthology, IEA based on Cyp8b1 (Rno)
- GJB1 (gap junction protein beta 1): marker via orthology, IEA based on Gjb1 (Rno)
- GJB2 (gap junction protein beta 2): marker via orthology, IEA based on Gjb2 (Rno)
- HAMP (hepcidin antimicrobial peptide): marker via orthology, IEA based on Hamp (Rno)
- HMGCS2 (3-hydroxy-3-methylglutaryl-CoA synthase 2): marker via orthology, IEA based on Hmgcs2 (Rno)
- HNF1A (HNF1 homeobox A): marker via orthology, IEA based on Hnf1a (Rno)
- LGALS1 (galectin 1): marker via orthology, IEA based on Lgals1 (Rno)
- NFE2L2 (NFE2 like bZIP transcription factor 2): marker via orthology, IEA based on Nfe2l2 (Rno)
- NR1H4 (nuclear receptor subfamily 1 group H member 4): marker via orthology, IEA based on Nr1h4 (Rno) | implicated via orthology, IEA based on Nr1h4 (Rno) | implicated, IMP PMID:22057115
- OPRM1 (opioid receptor mu 1): marker via orthology, IEA based on Oprm1 (Rno)
- PDGFRB (platelet derived growth factor receptor beta): implicated via orthology, IEA based on Pdgfrb (Rno)
- PTN (pleiotrophin): marker via orthology, IEA based on Ptn (Rno)
- SETD7 (SET domain containing 7, histone lysine methyltransferase): implicated via orthology, IEA based on Setd7 (Rno)
- SLC22A1 (solute carrier family 22 member 1): marker via orthology, IEA based on Slc22a1 (Rno)
- SLC22A2 (solute carrier family 22 member 2): marker via orthology, IEA based on Slc22a2 (Rno)

Identifier: DOID:13619
Synonyms: extrahepatic bile duct obstruction; extrahepatic biliary stasis; extrahepatic obstructive biliary disease
Parent terms: is a cholestasis
